GLT8D1
Homo sapiens, miEAA, NPInter mature

microRNAs (6):
hsa-miR-1197 hsa-miR-132-3p hsa-miR-212-5p hsa-miR-300 hsa-miR-381-3p hsa-miR-582-3p
